# Pulmonary Aspergillosis

Organism: Homo sapiens
Source: Harmonizome dataset DisGeNET Gene-Disease Associations
Set type: disease
Association: gene-disease associations curated from genetic association studies
Measurement: genetic association by data aggregation from genome-wide association and other genetic association studies

Genes (12):
CCL17 CLEC6A IL15 IL17A IL1A IL23A MBL2 NOD2 PTX3 STAT3 TLR4 TLR9

Link: https://www.disgenet.org/browser/0/1/0/C2350529
